# PDK2 (pyruvate dehydrogenase kinase 2)

Organism: Homo sapiens
Source: KEA3, GTEx.coexp library
Content: genes co-expressed with the kinase across GTEx samples

Co-expressed genes (300):
MRPL46 NIPSNAP3B ATP5F1D NDUFS3 MYOM2 ANKRD39 CHCHD10 ZYG11B PDE4DIP FILIP1 ASB2 COQ6 AFG3L2 ACTN2 DUSP3 ENDOG KCNJ12 NDUFAF4 DLD MLYCD CCDC127 ALPK3 UBE2QL1 NIPSNAP2 COQ3
SIRT4 ADSS1 ZNF774 COPS5 NDUFA8 AK1 MB NDUFV1 SRL RAB12 TXLNB FITM1 HADHA TMEM143 MAPDA ASB15 USP13 CKMT2 MRPL2 SMYD1 PLPP7 NDUFB5 MYO18B COX6A2 SPAG7
APOBEC2 USP28 SMIM26 GYS1 OBSCN MRPS7 UQCRC1 SLC29A2 ISCA1 CAP2 NDUFB9 TUBA8 PHKG1 SOX9-AS1 ECH1 NDUFV3 NRAP MRPL35 EPM2A CHCHD3 ETFDH ZNF106 NDUFAF6 PRKN HRC
MYOM1 VDAC3 IDI2-AS1 SGCG DTWD2 PDHX MRPL1 RPP14 ATPAF1 MRPS18B COX7A1 SGCA COQ7 PTGR2 RNFT1-DT STYXL2 ASB8 UNC45B MACROD1 MTRES1 IMMT HSDL2 GPD1L NT5C1A FAM50B
COPS4 HCCS PLA2G4C CAV3 CLIC5 PNPLA4 ATP5PF COQ10A COX7B RRAGD FH ZSCAN16-AS1 CMYA5 UBL4A PROB1 DLAT NDUFAF5 KRABD2 NDUFA10 NDUFS4 NDUFB4 TARS3 DHRS7C GOT2 SYNPO2L
ANK1 NDUFC1 FBXO40 GIN1 NDUFV2 VWA8 SPTB PDLIM5 NDUFA5 RTN2 CKM ENO3 NDUFS7 SLC25A4 ARIH2 KGD4 NDUFA6 DDO MTLN RBM24 SMPX PGM1 NDUFS1 ATP5F1A UQCR10
MIR4458HG GRSF1 SDHB NDUFB10 PRKACA TMEM182 CAND2 SUCLA2 LDB3 TMEM38A MRPL15 CFL2 SNAPC5 NDUFA12 LINC01128 PEBP4 NFU1 TIMM21 SRPK3 JPH1 NDUFA7 PCBD2 EIF2B3 SEMA6C SMCO1
COX10 PACSIN3 HSPB2 PRKAA2 EEF1A2 DCUN1D2 HADHB LARGE1 NDUFA9 C3orf18 COQ8A ACADM LMOD3 ASB10 KCNJ11 TRIM54 MRPS9 RNF123 ZNF41 ART3 MDH2 DPF3 SCN1B SAMM50 SMIM20
DMAC1 DGLUCY PHYH COQ9 PTGES2 PDHA1 UQCRFS1 TNNC1 PYGM RTN4IP1 NDUFS2 UBE2D4 CACNA2D1 LRRC20 PDHB NDUFA1 LMOD2 TMOD1 PRADC1 C10orf71 SLC25A34 VDAC1 IDH3B CECR2 RPL3L
GOT1 IDH3A MYPN UQCRB ACO2 LSMEM2 DGCR6 FXR2 SLC25A11 FNDC5 KLHL31 MRPS28 FSD2 ADPRHL1 CISD1 ENAM UQCC1 ASB11 FBXL17 MFN2 LRRC39 COXFA4 CCDC43 NFE2L1 DCAF6
SLC25A12 POPDC3 CIPC KBTBD12 ATP2A2 GFM1 ANO5 PERM1 UBR3 LRRC14B TRDN XTBD1 OGDH SDHA FUNDC2 MYH7 UQCRC2 ECSIT AAMDC SCHIP1 PFKM LRRC2 COX5A PPP1R3A NNT
C22orf39 PKIA MYOM3 SH3BGR CAVIN4 NDUFAB1 PTGES3L LRRC47 DUSP26 FKBP3 MIEF2 ASB16 KBTBD13 SLC2A4 NDUFB11 MRS2 BTBD1 SHISA4 ATP5PD NDUFB3 DNAJC19 RILPL1 CS TCAP CYC1
